# Monocytes, Lymph node

Organism: Homo sapiens
Source: singleCellBase
Tissue: Lymph node

Markers, PMID 32866963 (4):
- MS4A7 (membrane spanning 4-domains A7)
- LYZ (lysozyme)
- CST3 (cystatin C)
- CD14 (CD14 molecule)

Papers: Human germinal centres engage memory and naive B cells after influenza vaccination
